# LHX1 (LIM homeobox 1)

Organism: Homo sapiens
Source: DoRothEA, low-confidence levels D and E
Confidence scale: A (highest, curated) to E (lowest, predicted from motifs or co-expression)

Confidence E, positive mode of regulation (139):
- CST9L (cystatin 9 like)
- GK2 (glycerol kinase 2)
- CLEC2A (C-type lectin domain family 2 member A)
- SPPL2C (signal peptide peptidase like 2C)
- AMER2 (APC membrane recruitment protein 2)
- ZNRF4 (zinc and ring finger 4)
- SPACA7 (sperm acrosome associated 7)
- PDCL2 (phosducin like 2)
- HCRT (hypocretin neuropeptide precursor)
- KRTAP1-3 (keratin associated protein 1-3)
- SYNPR (synaptoporin)
- GABRA6 (gamma-aminobutyric acid type A receptor subunit alpha6)
- RALYL (RALY RNA binding protein like)
- XKR7 (XK related 7)
- GARIN5B (golgi associated RAB2 interactor family member 5B)
- CNPY1 (canopy FGF signaling regulator 1)
- CSN3 (casein kappa)
- PPP1R2C (PPP1R2 family member C)
- SLC2A2 (solute carrier family 2 member 2)
- SHISA8 (shisa family member 8)
- NEUROD2 (neuronal differentiation 2)
- BARHL2 (BarH like homeobox 2)
- EGR4 (early growth response 4)
- DEFA4 (defensin alpha 4)
- PTH (parathyroid hormone)
- FSCB (fibrous sheath CABYR binding protein)
- SMCP (sperm mitochondria associated cysteine rich protein)
- LRRC10 (leucine rich repeat containing 10)
- TBC1D21 (TBC1 domain family member 21)
- HTR5A (5-hydroxytryptamine receptor 5A)
- BARHL1 (BarH like homeobox 1)
- SPACA3 (sperm acrosome associated 3)
- POU3F4 (POU class 3 homeobox 4)
- DNAJB8 (DnaJ heat shock protein family (Hsp40) member B8)
- BPIFA1 (BPI fold containing family A member 1)
- KIF2B (kinesin family member 2B)
- KCNQ2 (potassium voltage-gated channel subfamily Q member 2)
- PAX2 (paired box 2)
- TPD52L3 (TPD52 like 3)
- SLC10A2 (solute carrier family 10 member 2)
- DEFA1B (defensin alpha 1B)
- ZIC5 (Zic family zinc finger 5)
- NKX2-2 (NK2 homeobox 2)
- FEZF2 (FEZ family zinc finger 2)
- OTX2 (orthodenticle homeobox 2)
- BANF2 (BANF family member 2)
- ZIC4 (Zic family zinc finger 4)
- DAO (D-amino acid oxidase)
- CABS1 (calcium binding protein, spermatid associated 1)
- SALL3 (spalt like transcription factor 3)
- STATH (statherin)
- FSHB (follicle stimulating hormone subunit beta)
- CFHR5 (complement factor H related 5)
- MT4 (metallothionein 4)
- KASH5 (KASH domain containing 5)
- VSTM2B (V-set and transmembrane domain containing 2B)
- DMRT1 (doublesex and mab-3 related transcription factor 1)
- KRTAP4-9 (keratin associated protein 4-9)
- AWAT2 (acyl-CoA wax alcohol acyltransferase 2)
- MMD2 (monocyte to macrophage differentiation associated 2)
- ACTL6B (actin like 6B)
- RIT2 (Ras like without CAAX 2)
- PMCH (pro-melanin concentrating hormone)
- DGKK (diacylglycerol kinase kappa)
- ADGRG7 (adhesion G protein-coupled receptor G7)
- LRRC14B (leucine rich repeat containing 14B)
- GPR6 (G protein-coupled receptor 6)
- UGT3A1 (UDP glycosyltransferase family 3 member A1)
- GLRA2 (glycine receptor alpha 2)
- LCE1D (late cornified envelope 1D)
- GRM4 (glutamate metabotropic receptor 4)
- AMER3 (APC membrane recruitment protein 3)
- SFTA3 (surfactant associated 3)
- GNG13 (G protein subunit gamma 13)
- GTSF1L (gametocyte specific factor 1 like)
- CYLC1 (cylicin 1)
- TMEM229A (transmembrane protein 229A)
- TEX55 (testis expressed 55)
- TMEM151B (transmembrane protein 151B)
- CA10 (carbonic anhydrase 10 (inactive))
- ELAVL3 (ELAV like RNA binding protein 3)
- PPP1R17 (protein phosphatase 1 regulatory subunit 17)
- UNCX (UNC homeobox)
- CLPSL1 (colipase like 1)
- HAO1 (hydroxyacid oxidase 1)
- KRTAP4-12 (keratin associated protein 4-12)
- PLPPR5 (phospholipid phosphatase related 5)
- SPACA1 (sperm acrosome associated 1)
- LCN8 (lipocalin 8)
- ZIC2 (Zic family zinc finger 2)
- ADAD1 (adenosine deaminase domain containing 1)
- GABBR2 (gamma-aminobutyric acid type B receptor subunit 2)
- KRTAP4-8 (keratin associated protein 4-8)
- KCNJ4 (potassium inwardly rectifying channel subfamily J member 4)
- SLC22A6 (solute carrier family 22 member 6)
- BPIFA3 (BPI fold containing family A member 3)
- SPMIP9 (sperm microtubule inner protein 9)
- ZIC3 (Zic family zinc finger 3)
- GAD2 (glutamate decarboxylase 2)
- ZBBX (zinc finger B-box domain containing)
- AMY1B (amylase alpha 1B)
- SLC17A6 (solute carrier family 17 member 6)
- DMRTB1 (DMRT like family B with proline rich C-terminal 1)
- HTR2C (5-hydroxytryptamine receptor 2C)
- KRTAP9-4 (keratin associated protein 9-4)
- CACNA1B (calcium voltage-gated channel subunit alpha1 B)
- KRTAP4-6 (keratin associated protein 4-6)
- CDK5R2 (cyclin dependent kinase 5 regulatory subunit 2)
- DEFB123 (defensin beta 123)
- LCE1F (late cornified envelope 1F)
- C16orf78 (chromosome 16 open reading frame 78)
- CIMIP1 (ciliary microtubule inner protein 1)
- ZDHHC22 (zDHHC palmitoyltransferase 22)
- SPATA16 (spermatogenesis associated 16)
- SPRR4 (small proline rich protein 4)
- OLFM3 (olfactomedin 3)
- PDYN (prodynorphin)
- NEUROD6 (neuronal differentiation 6)
- ANKRD34B (ankyrin repeat domain 34B)
- CBY2 (chibby family member 2)
- CACNG3 (calcium voltage-gated channel auxiliary subunit gamma 3)
- PGK2 (phosphoglycerate kinase 2)
- NEUROD1 (neuronal differentiation 1)
- NR2E1 (nuclear receptor subfamily 2 group E member 1)
- CYLC2 (cylicin 2)
- ANKRD30A (ankyrin repeat domain 30A)
- GABRA1 (gamma-aminobutyric acid type A receptor subunit alpha1)
- SLC32A1 (solute carrier family 32 member 1)
- PRR35 (proline rich 35)
- MBL2 (mannose binding lectin 2)
- PRODH2 (proline dehydrogenase 2)
- ADAM2 (ADAM metallopeptidase domain 2)
- LRTM2 (leucine rich repeat transmembrane protein 2)
- RGS8 (regulator of G protein signaling 8)
- ZPBP (zona pellucida binding protein)
- IQCF3 (IQ motif containing F3)
- KRTAP8-1 (keratin associated protein 8-1)
- UMOD (uromodulin)
- TMCO5A (transmembrane and coiled-coil domains 5A)
